Set: male mating variant WBPhenotype:0000648
Species: Caenorhabditis elegans
Database: WormEnrichr library Phenotypes WormBase 2018
Set type: genes associated with a phenotype

Genes (14):
cat-1 cat-2 cat-4 bas-1 unc-122 unc-84 basl-1 tra-2 unc-83 vps-18 dyf-3 sqt-3 unc-93 dpy-19
